Gene set: MP:0003179 thrombocytopenia
Species: Mus musculus
Database: Enrichr library MGI Mammalian Phenotype 2017
Set type: genes associated with a phenotype

Genes (133):
St3gal4, Myh9, Fyb1, Crlf3, Ppp2r2b, Lcn2, Kiss1r, Pros1, Pdgfb, Elmod1, Sgms1, Nfe2l2, Ireb2, Mir142, Il6st, Fancc, Socs1, Hsf2bp, Emc10, Mtus1, Abca1, Dkc1, Arid4a, Tspan33, Inpp5d,
Septin5, Gata1, Cfi, Lamc3, Itga2b, Prkdc, Acsl5, Stx11, Mpl, Rab27a, Pitx3, Ifng, Lyl1, Aspm, Wdr1, Slc38a10, Ncoa3, Lyn, Txnip, Galnt3, Runx1, Gp9, Clec1b, Adamts13, Erg,
Zfp760, Gp1bb, Cbfb, Tfap4, Rgs18, Gatm, Mllt3, Kras, Bcl2l1, Mafg, Aif1, Trp53, Treml1, Egr1, Foxo3, Zscan10, Ly6a, Usp42, Snai2, Twsg1, Mecom, Osm, Lmo2, Thpo, Entpd1,
Pttg1, Irf8, Zfpm1, Bbs5, Pgm3, Zfp36l2, Lif, Arrb1, Tet2, Pdgfrb, Nae1, Mta1, Nfe2, Usp38, Pld3, Fanca, Smurf2, Ppargc1a, Smap1, Asxl1, Was, Acsl4, Slc4a1, Lepr, Ctsg,
Kmt2a, Usp18, Dtnbp1, Lrrk1, Rasa3, Rad50, Itgal, Grin1, Ghrhr, Mir146, Sirpa, Setdb2, Serpinb2, Kpna1, Hyal2, Cdkn1c, Id1, Cd47, Foxp3, C1galt1, Tubb1, Jak1, Rpl27a, Clpp, Arrb2,
Osmr, Abcg5, Mfap2, Psph, Kmt2e, Stim1, Procr, Gp1ba
